microRNA set: NONHSAG042580
Species: Homo sapiens
Database: miEAA, NPInter precursor

microRNAs (1):
hsa-mir-216b
